Trabodenoson
Homo sapiens, Probes & Drugs

Targets (4):
- ADORA2A (adenosine A2a receptor): cellular pActivity 5.33
- ADORA3 (adenosine A3 receptor): cellular pActivity 6.15
- ADORA2B (adenosine A2b receptor): cellular pActivity 5.33
- ADORA1 (adenosine A1 receptor): agonist; biochemical pActivity 9.01; cellular pActivity 9.01; drug target
